Transcription factor: GLMP (glycosylated lysosomal membrane protein)
Species: Homo sapiens
Database: ChEA3, ARCHS4 co-expression library
Content: the 300 genes whose expression follows the factor's most closely across public RNA-seq samples

Co-expressed genes (300):
GRN, FTL, GBA1, LGMN, CTSZ, CD68, CTSB, GPNMB, CTSD, CD63, CTSA, TSPAN4, FCGRT, HEXA, CAPG, FUCA1, HEXB, ACP5, PSAP, PLOD1, YIF1A, IFI30, NPC2, PLOD3, VAT1,
MYDGF, LAMP1, ANXA5, NEU1, ABHD12, CYP27A1, PLD3, CTSL, PEPD, SNX8, CLCN7, FUCA2, RAB7B, BRI3, PMEL, ABCD1, AMBP, LMAN2, MAN2B1, MUSK, OSGIN1, ECM1, MMP14, MFSD12, APOE,
SLC15A3, C1QC, LRPAP1, STAB1, PLA2G7, GLB1, PLEKHO2, FPR3, FOLR2, PIR, HM13, C1QA, CORO1B, EMILIN2, GM2A, PPIB, ASGR2, LILRB5, NR1H3, BCAP31, ENG, DDOST, RENBP, SQSTM1, NINJ1,
RHOC, GNS, TM4SF5, ADRM1, GSTO1, GAA, AP2S1, APOC1, SIGLEC1, MMP9, MGAT1, NAGLU, SSR2, DRAM1, HSD17B14, PPP1CA, EIF6, TTYH3, PLBD2, ATP6V1F, DNASE2, NUCB1, TMEM51, TMED9, ATP6V0B,
APOA2, UQCRC1, HMOX1, LHFPL2, NPL, SLC45A2, APOC4-APOC2, CREG1, C2, TMED3, RNASEK, LILRB4, TMEM37, RNASE1, HGD, SEC13, ASAH1, HSD17B10, PRELID1, PPP1R37, TIMP2, GCHFR, F2, SLC39A1, S100A11,
FUOM, MITF, CAMK1, MRPL11, ATP6AP1, QPRT, TYROBP, NECTIN2, HNMT, TOM1, SCAMP3, UAP1L1, TMEM147, CD276, FTH1, AMDHD2, EBP, ICAM1, GRINA, CD163, RNH1, TNS3, RAB5C, PSMA7, BRMS1,
PHPT1, PRDX1, LACC1, SERF2, BIRC7, SLC35B2, TPRA1, CMKLR1, GPX1, CD163L1, CYB561A3, SPHK1, GPX4, SLAMF8, LAPTM4A, DDT, SPATA19, PXDC1, SPNS1, SIRPA, SPR, RPN2, YIPF3, CD14, SELENOM,
MTX1, GSTP1, PSMB5, LGALS3BP, SDF4, SCPEP1, PIGT, CCR1, FAM20C, MSC, ITPA, CLIC1, PI4K2A, SLC37A2, CPVL, CLTA, TPP1, SPSB1, ERGIC3, PSMB3, TNFRSF14, SLC25A1, TAX1BP3, KIAA0930, AIFM2,
POLR2L, CDK2, MAFB, SLC4A2, TCN2, VTN, PLAUR, RAB3IL1, TYRP1, DAB2, PGAP6, PLXND1, SLC29A4P2, UBTD1, LGALS3, ECHS1, VAC14, P2RX4, ASL, TBC1D2, LYPLA2, P4HB, RBP4, TPD52L2, CCR5,
PSMB1, ACY1, WDR81, ATP6V0E1, SDSL, AURKAIP1, NCSTN, HSD3B7, LAMTOR4, SLC49A3, KDELR3, MCOLN1, ATP6V0D1, SLC16A6, NR1H4, COPE, GNG5, ATRAID, EXOSC4, ECH1, LTBR, GJB1, GMPPA, NRP2, PILRA,
FLVCR2, HS1BP3, PLA2G12B, ROMO1, SELENOP, TSPO, NQO1, MPC2, FKBP1A, SEMA6B, RAB34, PRDX4, GLA, RRAS, BID, PPP4C, NANS, EIF4EBP1, COLGALT1, RCE1, AKR1A1, COMT, GLTPD2, GPR143, TMEM150A,
NDUFA13, PSMD8, SMPD1, C5AR1, CNPY2, HMG20B, KDELR2, BCKDK, PQBP1, S100A13, HOMER3, ALG3, DAD1, TM4SF19, MELTF, SRC, TGFBI, CLCF1, SLC66A1, VAMP5, MRPL24, VAMP3, SLC16A3, SLC29A3, RAB32
